primary ciliary dyskinesia 32
Rattus norvegicus, Alliance of Genome Resources disease annotations

A primary ciliary dyskinesia that is characterized by autosomal recessive inheritance with near absence of radial spokes, respiratory distress in term neonates, impaired mucociliary clearance, chronic respiratory infections, bronchiectasis, and infertility and has material basis in homozygous or compound heterozygous mutation in the RSPH3 gene on chromosome 6q25.

Identifier: DOID:0110603
Synonyms: CILD32; CILIARY DYSKINESIA, PRIMARY, 32, WITHOUT SITUS INVERSUS
Parent terms: is a primary ciliary dyskinesia
Evidence codes: IEA electronic annotation

Associated genes (1):
- Rsph3 (radial spoke head 3): implicated via orthology, IEA based on RSPH3 (Hsa)
